GO term: D-glucuronate transmembrane transporter activity
Species: Rattus norvegicus
Database: Gene Ontology annotations
Description: Enables the transfer of D-glucuronate, the D-enantiomer of glucuronate, from one side of a membrane to the other.
Identifier: GO:0042880
Parent terms: is a glucuronate transmembrane transporter activity
Aspect: molecular function
Evidence codes: IDA direct assay; IEA electronic annotation; ISO sequence orthology

Genes annotated directly (1):
- Slc17a5 (solute carrier family 17 member 5): enables, IDA PMID:20424173; IEA; ISO
